# meiotic strand displacement involved in double-strand break repair via SDSA

Organism: Nakaseomyces glabratus CBS 138
Source: Gene Ontology annotations
Aspect: biological process
Evidence codes: IEA electronic annotation

Any meiotic strand displacement that is involved in double-strand break repair via synthesis-dependent strand annealing (SDSA).

Genes annotated directly (1):
- CAGL0J01980g: acts upstream of or within, IEA

Identifier: GO:1902346
Synonyms: meiotic strand displacement involved in double-strand break repair via synthesis-dependent strand annealing
Parent terms: is a meiotic strand displacement; part of double-strand break repair via synthesis-dependent strand annealing
